Gene set: TG(22:1(13Z)/22:1(13Z)/20:4(5Z,8Z,11Z,14Z))
Species: Homo sapiens
Database: Harmonizome dataset HMDB Metabolites of Enzymes
Link: http://www.hmdb.ca/metabolites/HMDB51635
Set type: metabolite
Association: protein-metabolite associations by manual literature curation
Measurement: association by literature curation

Genes (34):
- LIPE (lipase E, hormone sensitive type)
- P4HB (prolyl 4-hydroxylase subunit beta)
- CPT1B (carnitine palmitoyltransferase 1B)
- LIPC (lipase C, hepatic type)
- LIPG (lipase G, endothelial type)
- CES1 (carboxylesterase 1)
- DGAT1 (diacylglycerol O-acyltransferase 1)
- SLC27A1 (solute carrier family 27 member 1)
- LIPF (lipase F, gastric type)
- PNLIP (pancreatic lipase)
- LPL (lipoprotein lipase)
- MOGAT3 (monoacylglycerol O-acyltransferase 3)
- PNLIPRP1 (pancreatic lipase related protein 1)
- APOA4 (apolipoprotein A4)
- CD36 (CD36 molecule (CD36 blood group))
- APOB (apolipoprotein B)
- CEL (carboxyl ester lipase)
- APOA1 (apolipoprotein A1)
- LIPA (lipase A, lysosomal acid type)
- PNPLA4 (patatin like domain 4, phospholipase and triacylglycerol lipase)
- MTTP (microsomal triglyceride transfer protein)
- CPT2 (carnitine palmitoyltransferase 2)
- MGLL (monoglyceride lipase)
- APOE (apolipoprotein E)
- DGAT2 (diacylglycerol O-acyltransferase 2)
- PLB1 (phospholipase B1)
- CPT1A (carnitine palmitoyltransferase 1A)
- PNPLA3 (patatin like domain 3, 1-acylglycerol-3-phosphate O-acyltransferase)
- CETP (cholesteryl ester transfer protein)
- APOA5 (apolipoprotein A5)
- APOC3 (apolipoprotein C3)
- MOGAT1 (monoacylglycerol O-acyltransferase 1)
- PNLIPRP2 (pancreatic lipase related protein 2 (gene/pseudogene))
- MOGAT2 (monoacylglycerol O-acyltransferase 2)
